Organism: Arabidopsis thaliana
Source: Gene Ontology annotations
Aspect: molecular function
Evidence codes: IBA biological aspect of ancestor; IDA direct assay; IMP mutant phenotype

Genes annotated directly (5):
- A/N-InvA (Plant neutral invertase family protein): enables, IDA PMID:21441406; IBA
- A/N-InvC (Plant neutral invertase family protein): enables, IDA PMID:23135328; IBA
- CINV1 (cytosolic invertase 1): enables, IDA PMID:21441406; IBA
- cwINV4 (cell wall invertase 4): enables, IMP PMID:19861655; IBA
- INV-E (alkaline/neutral invertase): enables, IMP PMID:18034262; IDA PMID:20304912; IBA

Genes annotated directly: enables, IBA (6):
- INVH (invertase H)
- CINV2 (cytosolic invertase 2)
- CWINV2 (cell wall invertase 2)
- A/N-InvF (Plant neutral invertase family protein)
- A/N-InvB (Plant neutral invertase family protein)
- A/N-InvD (Plant neutral invertase family protein)

GO term: sucrose alpha-glucosidase activity
Catalysis of the reaction: sucrose + H2O = alpha-D-glucose + beta-D-fructose.
Identifier: GO:0004575
Synonyms: sucrose alpha-D-glucohydrolase activity
Parent terms: is a beta-fructofuranosidase activity; is a alpha-glucosidase activity
